acropetal auxin transport
Arabidopsis thaliana, Gene Ontology annotations

The unidirectional movement of auxin from the base towards the apex of an organ, including the shoot, leaf, primary root, or lateral root.

Identifier: GO:0010541
Parent terms: is a auxin polar transport
Aspect: biological process
Evidence codes: IBA biological aspect of ancestor; IMP mutant phenotype

Genes annotated directly (3):
- ABCB19 (ATP binding cassette subfamily B19): acts upstream of or within, IMP PMID:17557805
- AUF1 (F-box family protein): acts upstream of or within, IMP PMID:21653785
- GG1 (Ggamma-subunit 1): acts upstream of or within, IMP PMID:18441222 | involved in, IBA
